Organism: Xenopus tropicalis
Source: Alliance of Genome Resources disease annotations
Evidence codes: IEA electronic annotation

Associated genes (1):
- tyr (tyrosinase): implicated via orthology, IEA based on TYR (Hsa)

Disease: oculocutaneous albinism type IA
An oculocutaneous albinism that has material basis in an autosomal recessive null mutation of TYR on chromosome 11q14.3 with no residual protein activity.
Identifier: DOID:0070094
Synonyms: albinism 1; albinism I; ATN; OCA1; OCA1A; Oculocutaneous Albinism Type 1
Parent terms: is a Oculocutaneous Albinism Type I, Temperature-Sensitive
